# Liver And Intrahepatic Biliary Tract Carcinoma

Organism: Homo sapiens
Source: Harmonizome dataset DisGeNET Gene-Disease Associations
Set type: disease
Association: gene-disease associations curated from genetic association studies
Measurement: genetic association by data aggregation from genome-wide association and other genetic association studies

Genes (1208):
ABCB1, ABCB4, ABCB5, ABCB6, ABCC1, ABCC3, ABCG2, ACACA, ACADL, ACHE, ACKR3, ACOT7, ACOX1, ACRBP, ACSL1, ACSM3, ACSS2, ACTB, ACTBL2, ACTG1, ACTG2, ACTR3, ACVRL1, ACYP2, ADAM10,
ADAM17, ADAR, ADIPOQ, ADORA2B, AFAP1L2, AFP, AGFG1, AHNAK, AHR, AHSA1, AIMP2, AKAP12, AKAP17A, AKR1B1, AKR1B10, AKR1C1, AKR1C2, AKR1C3, AKR1C4, AKR7A2, AKT1, AKT3, ALB, ALCAM, ALDH2,
ALDH7A1, ALPP, ALX4, ANAPC11, ANGPT2, ANGPTL4, ANO1, ANPEP, ANXA1, ANXA10, ANXA2, ANXA3, ANXA5, ANXA6, ANXA7, AP1M1, APC, APEX1, APOBEC2, APOBEC3A, APOBEC3A_B, APOBEC3B, APOBEC3G, APOE, AQP5,
AQP9, AR, AREG, ARF6, ARHGAP1, ARHGAP9, ARID1A, ARID2, ARNT, ARR3, ARSF, ASL, ASPH, ASRGL1, ATAD2, ATF2, ATF3, ATF4, ATF6, ATF7, ATP7B, ATP8B1, ATRNL1, AURKA, AXIN2,
B3GAT3, B9D1, BAG1, BAX, BCAP31, BCAT1, BCHE, BCL2, BCL2A1, BECN1, BGLAP, BIN1, BIRC3, BIRC6, BMI1, BMP2, BMP4, BMPR1A, BMPR2, BRAF, BRD4, BRI3BP, BSG, BTBD7, BTRC,
CADM1, CALD1, CALML3, CAMK4, CAMKK2, CAND1, CAPN6, CARM1, CASP3, CASP4, CASP8, CASP9, CASR, CAV1, CBLL2, CBX3, CBX5, CCK, CCL20, CCL27, CCL28, CCN2, CCN6, CCNA2, CCNB1,
CCND1, CCNE1, CCNE2, CCR2, CD14, CD151, CD160, CD19, CD24, CD274, CD34, CD44, CD5L, CD80, CD82, CD96, CDCA3, CDCA5, CDK2, CDKN1A, CDKN1B, CDKN2A, CDKN3, CEACAM1, CEACAM3,
CEACAM5, CEACAM7, CEBPA, CEBPB, CEBPD, CELF1, CENPM, CERS4, CFD, CFH, CFLAR, CHAF1A, CHAF1B, CHCHD2, CHD1L, CHD4, CHEK1, CHI3L1, CHPT1, CHUK, CIAPIN1, CIP2A, CIRBP, CISD2, CITED2,
CKS1B, CLDN1, CLDN3, CLDN7, CLEC7A, CLIC1, CLIC4, CLIP1, CLIP2, CLU, CMTM7, COL18A1, COMMD3-BMI1, COMT, CPA4, CPEB4, CPQ, CPS1, CPSF7, CPT1A, CREB1, CRH, CRK, CRMP1, CRYL1,
CSE1L, CSMD1, CTAG1A, CTAG1B, CTBS, CTCF, CTNNB1, CTNND1, CTSB, CTTN, CUL4A, CXADR, CXCL11, CXCL12, CXCL8, CXCL9, CXCR1, CXCR2, CXCR3, CXCR4, CXCR6, CYGB, CYP17A1, CYP19A1, CYP2C9,
CYP2D6, CYP2E1, DACT2, DAPK1, DAPK2, DCAF1, DCN, DCTN4, DCTN6, DDR1, DDX3X, DECR1, DEFB1, DENR, DEPDC1, DEPDC7, DERL2, DEUP1, DGKQ, DHDDS, DHX9, DIO3, DIRAS3, DIS3L2, DKK1,
DKK2, DKK3, DKK4, DLC1, DLD, DLEC1, DLK1, DNAJB1, DNLZ, DNM1L, DNMT1, DNMT3A, DPP4, DPYD, DPYS, DRAM1, DTL, DVL1, DYNLL1, DYRK2, E2F1, E2F2, E2F7, ECHS1, EDNRA,
EDNRB, EGF, EGFR, EGR1, EHMT2, EIF2B5, EIF2S1, EIF2S2, EIF2S3, EIF4E, ELANE, ELK1, ELK3, ELOVL6, ENG, ENO1, ENSA, EPAS1, EPCAM, EPHA3, EPHB2, EPHB6, EPS8, EPS8L3, ERBB2,
ERCC2, ERG, ESR1, ESR2, ESRRA, ESRRG, ETNPPL, EXO1, EZH2, FABP4, FADD, FAH, FAS, FASN, FBP1, FBXL2, FER, FGA, FGF19, FGFR4, FGR, FHIT, FHL1, FHL2, FHL3,
FHL5, FLT4, FN1, FNDC3B, FOLR1, FOLR2, FOS, FOSB, FOXA1, FOXA2, FOXC1, FOXK1, FOXL2, FOXM1, FOXO1, FOXO3, FOXP3, FSCN1, FSD1, FSD1L, FSTL5, FUBP1, FUNDC1, FXYD5, FZD6,
G6PD, GABPA, GADD45B, GADD45G, GALNT14, GAPDH, GATA1, GATA3, GATA4, GATAD1, GCK, GDE1, GDF11, GDF15, GDF2, GEM, GEMIN4, GGPS1, GGT1, GGTLC3, GH1, GJA1, GJC1, GLI1, GLI3,
GMPS, GNMT, GNPAT, GOLM1, GOLPH3, GORASP1, GP1BA, GPC3, GPER1, GPR107, GPT, GRAP2, GRIP1, GRK2, GRM5, GRN, GSC, GSR, GSTA3, GSTK1, GSTM1, GSTP1, GSTT1, GTF2H1, GTSF1,
H3C1, H3C10, H3C11, H3C12, H3C2, H3C3, H3C4, H3C6, H3C7, H3C8, HACE1, HAVCR2, HCFC1, HDAC1, HDAC11, HDAC2, HDAC3, HDAC4, HDAC6, HDAC9, HFE, HGF, HGFAC, HGS, HHLA2,
HIC1, HIF1A, HK1, HK2, HLA-A, HLA-DRB1, HLA-DRB4, HLF, HMBOX1, HMBS, HMGA1, HMGA2, HMGB1, HMGB3, HMGCR, HMGCS2, HNF1A, HNF1B, HNF4A, HNRNPA1, HNRNPA2B1, HNRNPC, HNRNPDL, HNRNPU, HOXA10,
HOXA13, HOXA7, HPD, HPGDS, HPR, HPSE, HRAS, HSD17B4, HSF1, HSP90B1, HSPA1B, HSPA4, HSPA5, HSPA9, HSPB1, HSPB2, HSPB3, HSPG2, ICAM1, ID1, IDH1, IDH2, IDUA, IER3, IER5,
IFI27, IFNA1, IFNA13, IFNB1, IFNG, IFNL3, IFT88, IGF1, IGF1R, IGF2, IGF2BP1, IGF2R, IGFBP1, IGFBP3, IKBKG, IL10, IL17A, IL2, IL22, IL24, IL2RA, IL33, IL6, IL6ST, ILF2,
ILK, ING3, IQGAP1, IQGAP2, IRF2BP2, IRS1, IRS2, ISG15, ITGA2, ITGA7, JAG1, JAK1, JAK2, JCAD, JUN, JUNB, JUND, KAT2B, KAT5, KCNH4, KCNH8, KCNK17, KDM1A, KDM4A, KDR,
KHDRBS1, KIF18A, KIR3DL1, KISS1, KISS1R, KIT, KITLG, KL, KLF11, KLF17, KLHDC2, KLRC1, KLRC4-KLRK1, KLRK1, KMO, KPNA2, KRAS, KRT10, KRT19, KRT23, KRT6A, LAMTOR5, LAPTM4B, LARP4B, LAT,
LATS1, LATS2, LCN2, LDB2, LDLRAD4, LEF1, LEP, LEPR, LETMD1, LGALS1, LGALS3BP, LGALS9, LGR5, LILRB2, LIN28A, LIN28B, LMNB1, LOC105371045, LOX, LOXL4, LRATD1, LRPPRC, LTO1, LYVE1, MAD1L1,
MAFG, MAGEA1, MAGEC2, MAGED4, MAGED4B, MAK16, MAML1, MAN2A1, MANF, MAP1LC3B, MAP1S, MAP2K1, MAP2K3, MAP2K7, MAP3K10, MAP3K2, MAP4K3, MAPK1, MAPK14, MAPK3, MAPK6, MAPK8, MAPKAPK2, MARCHF1, MARCKS,
MARCKSL1, MARCO, MARVELD1, MASTL, MAT1A, MAT2A, MAT2B, MAVS, MBD2, MBD3, MBL2, MCL1, MDM2, MED15, MEF2D, MEN1, MET, METTL13, METTL3, MFN2, MGMT, MICA, MIEF1, MKI67, MLH1,
MLXIPL, MMEL1, MMP14, MMP2, MMP9, MNT, MOB2, MORC2, MPEG1, MPL, MPO, MPP1, MPST, MRC1, MRGPRF, MRPL38, MRPS5, MSH2, MSI1, MSI2, MSLN, MST1, MSTO1, MT-CO2, MT1H,
MTDH, MTHFR, MTMR14, MTOR, MTR, MTRR, MUC1, MUC4, MUL1, MXD1, MYC, MYCN, MYLK, NANOG, NASP, NAT10, NBN, NCK1, NCOA1, NCOA2, NCOA3, NCR1, NCR3LG1, NCS1, NDRG1,
NDRG2, NDUFA13, NDUFS7, NECTIN2, NEDD4, NEDD9, NEK2, NF2, NFE2L2, NFKB1, NFKBIA, NHERF1, NKD1, NLK, NLRP2, NLRP3, NME1, NOLC1, NONO, NOTCH1, NOTCH3, NOX4, NPC2, NPM1, NQO1,
NR0B2, NR1H3, NR1H4, NR1I2, NR1I3, NR2E3, NR2F2, NR4A1, NRAS, NTN1, NUAK1, NUAK2, NUMB, NUP155, NUP62, NUPR1, NUSAP1, OAT, ODC1, OGDHL, OGT, OIP5, OPRM1, ORM1, OSCP1,
OSGIN1, OSM, OTUD1, P4HA2, P4HB, PADI2, PAEP, PARG, PARP1, PAX8, PBK, PBX3, PCDH20, PCK1, PCK2, PCLAF, PCNA, PCSK7, PCYT1B, PDCD1, PDCD2, PDCD4, PDE6D, PDGFRA, PDGFRB,
PDK1, PDLIM3, PDZD7, PEA15, PEBP1, PEMT, PES1, PFKM, PGK1, PGM5, PHB1, PHKB, PIK3CA, PIK3CB, PIK3CD, PIK3CG, PIK3R3, PIM1, PIN1, PINK1, PINX1, PIWIL1, PKD2L1, PKM, PLA2G6,
PLAAT4, PLAC8, PLAU, PLEC, PLK1, PLK2, PLK4, PLXNA3, PLXNB1, PNO1, PNPLA3, POLDIP2, POLE, POLG2, POLR2E, POMC, POSTN, POTEM, POU2F1, POU5F1, PPARA, PPARG, PPARGC1A, PPFIA1, PPIG,
PPIL3, PPOX, PPP1R11, PPP2R3A, PRC1, PRDX1, PRDX2, PRDX3, PRDX5, PREX2, PRICKLE1, PRKAA1, PRKAA2, PRKAB1, PRKAR1A, PRKCI, PRKN, PRL, PROM1, PRPF31, PRRX1, PSG2, PSMD10, PSMD12, PSMD14,
PSMD4, PSMD9, PSMG2, PTBP1, PTEN, PTGER3, PTGS2, PTK2, PTK2B, PTMA, PTP4A3, PTPN11, PTPRO, PTTG1, RAB22A, RABGEF1, RAC1, RAD54B, RAE1, RAF1, RALA, RAMP3, RAN, RAP1A, RARA,
RARB, RASA1, RASA2, RASAL1, RASSF1, RBFOX2, RBM38, RBMS3, RBX1, RDX, RECQL, RECQL4, REG3A, RELA, RFC1, RGN, RGS5, RHEB, RHO, RHOA, RIN2, RIOX2, RIPK1, RIT1, RNASE3,
RNASE7, RNF17, RNF187, RNF19A, RNGTT, ROBO1, ROS1, RPA1, RPAIN, RPE, RPIA, RPRD1B, RPS27, RRBP1, RSPO2, RTN3, RTN4R, RUNX3, RUVBL1, S100A6, S100B, SACK1H, SAFB, SALL4, SAMHD1,
SARS1, SARS2, SASH1, SATB1, SAV1, SCAP, SCARA5, SCD, SCT, SCTR, SELENOP, SELP, SEPTIN2, SEPTIN6, SERPINA1, SERPINA11, SERPINA3, SERPINB3, SERPINC1, SERPINF1, SESN2, SETD2, SETD3, SF3B4, SFMBT2,
SFPQ, SH3BP4, SHARPIN, SHBG, SHH, SHMT2, SIRT1, SIRT4, SIRT5, SIRT6, SIRT7, SIVA1, SKP2, SLC10A1, SLC12A9, SLC13A5, SLC16A3, SLC17A5, SLC19A1, SLC22A1, SLC25A11, SLC25A21, SLC2A1, SLC2A4, SLC3A2,
SLC5A2, SLC5A5, SLC7A11, SLC7A5, SLCO1B1, SLCO2B1, SLCO5A1, SLCO6A1, SLPI, SMAD1, SMAD2, SMAD3, SMAD7, SMARCA1, SMARCA4, SMPD1, SMUG1, SMURF1, SNAI1, SNCG, SND1, SNX10, SOAT1, SOCS2, SOCS3,
SOCS5, SOD2, SORD, SOX10, SOX2, SOX4, SP1, SPAG9, SPC24, SPG7, SPHK1, SPHK2, SPIN1, SPINK1, SPOP, SPP1, SPRTN, SPRY2, SPZ1, SQSTM1, SRA1, SRC, SRCIN1, SRD5A2, SRRM2,
SRSF1, STARD13, STAT3, STAT5A, STAT5B, STK11, STMN1, STOML2, STS, SULF1, SULF2, SULT1A3, SUMO1, SUMO2, SUMO3, SUZ12, SVEP1, SYNE1, SYT1, SYTL2, TAFAZZIN, TAGLN2, TARBP1, TBC1D9, TBL1X,
TBPL1, TBX3, TCF7L1, TCF7L2, TCIM, TERF2, TERF2IP, TERT, TET1, TEX10, TFCP2, TFDP1, TGFA, TGFB1, TGFB2, TGFBR1, THEM4, THY1, TIAM2, TICAM2, TIGAR, TIGD1, TIMP1, TIMP3, TIPE2,
TIPRL, TJP1, TLN1, TLN2, TLR1, TLR4, TM4SF4, TM4SF5, TM6SF2, TMBIM6, TMED7, TMED7-TICAM2, TMEM176A, TMEM176B, TMEM74, TMEM82, TMEM9, TMOD3, TMSB4X, TNF, TNFRSF10A, TNFRSF10B, TNFRSF11B, TNFRSF12A, TNFRSF1A,
TNFRSF25, TNFRSF6B, TNFSF10, TNFSF13, TOP1, TOP1MT, TP53, TP53INP1, TPM3, TPO, TPT1, TPX2, TRADD, TRAF2, TRAF3, TRAP1, TREM1, TRIB2, TRIM13, TRIM21, TRIM24, TRIM29, TRIM3, TRIP10, TRO,
TROAP, TRPV2, TRRAP, TSG101, TSPY1, TSPY10, TSPY3, TTK, TTR, TWIST1, TXNDC5, TXNIP, TXNRD1, UBASH3B, UBE2C, UCN, UFC1, UGP2, UGT1A1, UGT2B7, UNC119, UQCRB, USP22, USP28, USP30,
UTRN, VASH2, VASN, VCAM1, VCAN, VDAC1, VDR, VEGFA, VPS33B, VPS51, VPS53, VRK1, VRK3, VSIR, WEE1, WLS, WNK1, WNT3A, WT1, WTAP, WWOX, WWP2, WWTR1, XAF1, XCL1,
XCR1, XIAP, XPO1, XPO4, XPO5, XPR1, XRCC1, XRCC3, XRCC4, XRCC5, YAP1, YOD1, YTHDF1, YTHDF2, YY1AP1, ZBTB16, ZBTB20, ZCCHC13, ZEB1, ZEB2, ZFP36, ZFR, ZFX, ZHX2, ZIC2,
ZMYM2, ZNF148, ZNF224, ZNF395, ZNF484, ZNF689, ZNRD2, ZWINT

Link: https://www.disgenet.org/browser/0/1/0/C0279000
